transcription termination site sequence-specific DNA binding
Candida albicans SC5314, Gene Ontology annotations

Binding to a sequence of DNA that promotes termination by RNA polymerase. The transcribed region might be described as a gene, cistron, or operon.

Identifier: GO:0001147
Parent terms: is a transcription cis-regulatory region binding
Aspect: molecular function
Evidence codes: IBA biological aspect of ancestor

Genes annotated directly (1):
- SEN1 (putative DNA/RNA helicase): enables, IBA
